Organism: Arabidopsis thaliana
Source: Gene Ontology annotations
Aspect: molecular function
Evidence codes: EXP inferred from experiment; IBA biological aspect of ancestor; IEA electronic annotation

Genes annotated directly (8):
- AT5G13780 (Acyl-CoA N-acyltransferases (NAT) superfamily protein): enables, EXP PMID:25966763; IEA
- NSI (nuclear shuttle interacting): enables, EXP PMID:32633465; IEA
- AT4G28030 (Acyl-CoA N-acyltransferases (NAT) superfamily protein): enables, EXP PMID:32633465
- AT2G06025 (Acyl-CoA N-acyltransferases (NAT) superfamily protein): enables, EXP PMID:32633465
- AT1G72030 (Acyl-CoA N-acyltransferases (NAT) superfamily protein): enables, EXP PMID:32633465
- AT2G39000 (Acyl-CoA N-acyltransferases (NAT) superfamily protein): enables, EXP PMID:25951519; EXP PMID:32633465
- AT1G24040 (Acyl-CoA N-acyltransferases (NAT) superfamily protein): enables, EXP PMID:32633465
- AT1G18335 (Acyl-CoA N-acyltransferases (NAT) superfamily protein): enables, IEA; IBA

GO term: protein N-terminal-serine acetyltransferase activity
Catalysis of the reaction: acetyl-CoA + N-terminal L-seryl-[protein] = CoA + H+ + N-terminal Nalpha-acetyl-L-seryl-[protein].
Identifier: GO:1990189
Synonyms: peptide-serine-alpha-N-acetyltransferase activity
Parent terms: is a protein-N-terminal amino-acid acetyltransferase activity
